GO0008137 nadh dehydrogenase ubiquinone activity
Mus musculus, miEAA, miRWalk GO mature

microRNAs (4):
- mmu-miR-124-3p
- mmu-miR-301b-3p
- mmu-miR-340-5p
- mmu-miR-541-5p
